Organism: Mus musculus
Source: Gene Ontology annotations
Aspect: molecular function
Evidence codes: ISO sequence orthology; ISS sequence or structural similarity

Genes annotated directly (1):
- Nherf4 (NHERF family PDZ scaffold protein 4): enables, ISS; ISO

GO term: guanylate cyclase inhibitor activity
Binds to and stops, prevents or reduces the activity of guanylate cyclase.
Identifier: GO:0030251
Parent terms: is a cyclase inhibitor activity; is a guanylate cyclase regulator activity
